endoplasmic reticulum
Aspergillus nidulans FGSC A4, Gene Ontology annotations

The irregular network of unit membranes, visible only by electron microscopy, that occurs in the cytoplasm of many eukaryotic cells. The membranes form a complex meshwork of tubular channels, which are often expanded into slitlike cavities called cisternae. The ER takes two forms, rough (or granular), with ribosomes adhering to the outer surface, and smooth (with no ribosomes attached).

Identifier: GO:0005783
Synonyms: ER
Parent terms: is a intracellular membrane-bounded organelle; part of cytoplasm; part of endomembrane system
Child terms with annotated genes: endoplasmic reticulum lumen (7); rough endoplasmic reticulum (7); endoplasmic reticulum quality control compartment (1); endoplasmic reticulum exit site (8); perinuclear endoplasmic reticulum (6); endoplasmic reticulum subcompartment (249); endoplasmic reticulum protein-containing complex (53)
Aspect: cellular component
Evidence codes: IBA biological aspect of ancestor; IDA direct assay; IEA electronic annotation; ISO sequence orthology; ISS sequence or structural similarity

Genes annotated directly (10):
- ANIA_01845 (protein shrA): located in, IDA PMID:16531082
- ANIA_01921 (protein pexK): located in, ISO PMID:16978390
- ANIA_03841 (putative phosphoinositide phosphatase (Sac1)): is active in, IBA; IEA
- ANIA_05011 (putative integral plasma membrane protein): is active in, IBA; IEA
- ANIA_05888 (UDP-N-acetylglucosamine--dolichyl-phosphate N-acetylglucosaminephosphotransferase): is active in, IEA
- ANIA_07721 (translocon subunit SEC61): is active in, IEA
- ANIA_10701 (CDP-diacylglycerol-serine O-phosphatidyltransferase): is active in, IEA
- ANIA_10950 (cytochrome P450): located in, IDA PMID:11848676
- cdc48 (AAA family ATPase CDC48): located in, ISS
- pex19 (putative peroxisomal membrane protein receptor Pex19): located in, ISO PMID:16978390

Genes annotated directly: is active in, IBA | located in, IEA (23):
ANIA_06162, ANIA_04939, ANIA_04428, bst1, ANIA_06530, ANIA_05868, ANIA_07679, ANIA_06689, ANIA_11163, sey1, ANIA_02738, alg3, ANIA_00075, ANIA_01154, pmt2, pmt4, ANIA_08290, AN5861, ANIA_04071, ANIA_03927, fkbB, erg6, pmt1

Genes annotated directly: is active in, IBA (114):
- alg10 (dolichyl-P-Glc:Glc(2)Man(9)GlcNAc(2)-PP-dolichol alpha-1,2- glucosyltransferase)
- AN7799
- ANIA_00049 (PIG-L family deacetylase)
- ANIA_00086 (glycosyltransferase family 15 protein)
- ANIA_00248 (protein pdiB)
- ANIA_00372 (putative integral membrane protein)
- ANIA_00551 (glycoside hydrolase family 47 protein)
- ANIA_00597 (uncharacterized protein)
- ANIA_00650 (uncharacterized protein)
- ANIA_00706 (protein usoA)
- ANIA_00770 (clathrin-mediated endocytosis regulator UBX3)
- ANIA_00918 (fatty acid alpha-hydroxylase)
- ANIA_00925 (SacI domain protein)
- ANIA_01117 (protein ERV29)
- ANIA_01210 (M protein repeat protein)
- ANIA_01522 (2-hydroxy-palmitic acid dioxygenase MPO1)
- ANIA_01614 (class I SAM-dependent methyltransferase)
- ANIA_01675 (lysophospholipase family protein)
- ANIA_01796 (putative manganese ion homeostasis (Fr))
- ANIA_01950 (transient receptor potential ion channel family protein)
- ANIA_01968 (trans-2-enoyl-CoA reductase (NADPH) TSC13)
- ANIA_01989 (sphinganine-1-phosphate aldolase DPL1)
- ANIA_02045 (glycoside hydrolase family 47 protein)
- ANIA_02096 (putative glycerol:H+ symporter (Gup1))
- ANIA_02140 (putative translocon-associated protein, alpha subunit)
- ANIA_02464 (sphingosine N-acyltransferase lagA)
- ANIA_02752 (glycosyltransferase family 15 protein)
- ANIA_02757 (SMP domain-containing protein)
- ANIA_02987 (putative short-chain dehydrogenase/reductase family protein)
- ANIA_03276 (SDR family oxidoreductase)
- ANIA_03463 (DnaJ and TPR domain protein)
- ANIA_03566 (mannosyl-oligosaccharide 1,2-alpha-mannosidase mns1C)
- ANIA_03733 (protein mns1A)
- ANIA_03759 (flavin-linked sulfhydryl oxidase ERV2)
- ANIA_04066 (putative transcription factor SipA3)
- ANIA_04224 (TLC domain-containing protein)
- ANIA_04243 (putative 3-beta hydroxysteroid dehydrogenase/isomerase family protein)
- ANIA_04281 (Rab family GTPase ypt1)
- ANIA_04329 (putative progesterone binding protein)
- ANIA_04332 (protein barA)
- ANIA_04446 (emp24/gp25L/p24 family protein)
- ANIA_04465 (INSIG family protein)
- ANIA_04495 (uncharacterized protein)
- ANIA_04528 (ER lumen protein-retaining receptor)
- ANIA_04547 (coatomer subunit gamma)
- ANIA_04623 (putative UDP-glucose:glycoprotein glucosyltransferase)
- ANIA_04754 (UBX domain protein)
- ANIA_04766 (uncharacterized protein)
- ANIA_05100 (CDC50/LEM3 family protein)
- ANIA_05346 (chitobiosyldiphosphodolichol beta-1,4 mannosyltransferase)
- ANIA_05351 (putative ubiquitin conjugating enzyme)
- ANIA_05368 (uncharacterized protein)
- ANIA_05379 (SDR family oxidoreductase)
- ANIA_05599 (putative glycerol-3-phosphate acyltransferase Sct1)
- ANIA_05600 (undecaprenyl diphosphate synthase family protein)
- ANIA_05625 (uncharacterized protein)
- ANIA_05668 (metal homeostatis BSD2 family protein)
- ANIA_05748 (glycoside hydrolase family 47 protein)
- ANIA_05862 (Erg28 family protein)
- ANIA_05970 (putative disulfide isomerase)
- ANIA_06047 (putative SNARE protein (Ufe1))
- ANIA_06139 (1-acylglycerol-3-phosphate O-acyltransferase SLC1)
- ANIA_06158 (MAPEG family protein)
- ANIA_06170 (putative DnaJ domain protein)
- ANIA_06740 (EXPERA domain-containing protein)
- ANIA_06766 (uncharacterized protein)
- ANIA_06931 (uncharacterized protein)
- ANIA_07211 (EXPERA domain-containing protein)
- ANIA_07443 (transient receptor potential ion channel family protein)
- ANIA_07575 (C-3 sterol dehydrogenase/C-4 decarboxylase)
- ANIA_07792 (uncharacterized protein)
- ANIA_08070 (protein pigP)
- ANIA_08119 (glycosyltransferase family 15 protein)
- ANIA_08194 (emp24/gp25L/p24 family protein)
- ANIA_08258 (E2 ubiquitin-conjugating protein UBC7)
- ANIA_08280 (medium-chain fatty acid-CoA ligase faaB)
- ANIA_08810 (uncharacterized protein)
- ANIA_08817 (putative clock controled protein (Ccg-8))
- ANIA_08908 (uncharacterized protein)
- ANIA_09149 (putative membrane bound C2 domain protein (vp115))
- ANIA_09496 (EXPERA domain-containing protein)
- ANIA_10241 (DSC3 family protein)
- ANIA_10269 (glycosyltransferase family protein)
- ANIA_10313 (Got1 family protein)
- ANIA_10611 (mismatch repair ATPase MSH2)
- ANIA_10637 (SPX domain protein)
- ANIA_10874 (ubiquitin-conjugating enzyme E2)
- ANIA_10875 (SDR family oxidoreductase)
- ANIA_11081 (uncharacterized protein)
- ANIA_11105 (uncharacterized protein)
- ANIA_11126 (lysophospholipid acyltransferase family protein)
- ANIA_11226 (uncharacterized protein)
- ANIA_11234 (dolichol phosphate-mannose biosynthesis regulatory protein)
- bfr1 (putative nuclear segregation protein (Bfr1))
- choC
- cpr2
- erf2 (palmitoyltransferase ERF2)
- erg1 (squalene monooxygenase erg1)
- erg2 (C-8 sterol isomerase ERG2)
- erv25
- faa4 (long-chain fatty acid-CoA ligase FAA1)
- fes1 (Hsp70 nucleotide exchange factor fes1)
- gwt1 (glucosaminyl-phosphotidylinositol O-acyltransferase)
- ireA (bifunctional endoribonuclease/protein kinase IRE1)
- lcbA (serine C-palmitoyltransferase LCB1)
- mmm1 (ERMES complex subunit MMM1)
- mns1B
- nte1 (lysophospholipase)
- pdiA (protein disulfide isomerase PDI1)
- pfa3
- pfa4 (palmitoyltransferase pfa4)
- pfa5
- pmr1 (Ca(2+)/Mn(2+)-transporting P-type ATPase PMR1)
- swf1

Genes annotated directly: located in, IEA (43):
- ANIA_02056 (CCDC47 family protein)
- ANIA_04947 (dolichyl-phosphate beta-D-mannosyltransferase)
- rot1
- ANIA_06435 (elongation of very long chain fatty acids protein)
- get1
- cwh41 (mannosyl-oligosaccharide glucosidase)
- ANIA_02014 (signal recognition particle subunit SRP72)
- ANIA_02326 (LipA and NB-ARC domain protein)
- ANIA_01133 (Bax inhibitor-1 family protein)
- ANIA_05192 (long-chain fatty acid transporter fatA)
- ANIA_06825 (TRAPP subunit TRS31)
- ANIA_08246 (signal recognition protein srpA)
- ANIA_11054 (glucan 1,3-alpha-glucosidase ROT2)
- sec11 (signal peptidase complex catalytic subunit SEC11)
- cds1 (phosphatidate cytidylyltransferase)
- ANIA_06286 (uncharacterized protein)
- sar1 (Arf family GTPase sarA)
- ANIA_00981 (elongation of very long chain fatty acids protein)
- ANIA_01510 (ER oxidoreductin)
- ANIA_08828 (TRAPP subunit BET5)
- ANIA_08878 (ditrans,polycis-polyprenyl diphosphate synthase)
- clxA (calnexin)
- ANIA_02706 (putative cytochrome CYP56B1)
- get3
- ANIA_09086 (TRAPP complex core subunit BET3)
- ANIA_04683 (dolichyl-diphosphooligosaccharide-protein glycotransferase subunit beta)
- ANIA_08117 (elongation of very long chain fatty acids protein)
- ANIA_02023 (uncharacterized protein)
- ANIA_05915 (protein retrieval receptor)
- ANIA_04235 (PGAP3/PER1 family protein)
- ANIA_04188 (secretory pathway Sec39 family protein)
- sec13 (GTPase-activating protein SEC13)
- ANIA_00616 (uncharacterized protein)
- ANIA_00636 (phosphatidylinositol N-acetylglucosaminyltransferase SPT14)
- sly1 (syntaxin-binding protein)
- ANIA_07472 (dolichyl-diphosphooligosaccharide--protein glycotransferase subunit OST1)
- ANIA_00819 (putative BAP31 domain protein)
- ANIA_01334 (putative vacuolar transporter chaperon Vtc1)
- ANIA_08040 (PHO88 family protein)
- ANIA_00405 (EMC6 family protein)
- yos9
- sec16 (COPII coat assembly protein SEC16)
- ANIA_10724 (putative COPII vesicles protein Yip3)

Further genes annotated to more specific terms (184):
alg8, ANIA_00315, ANIA_00329, ANIA_00417, ANIA_00521, ANIA_00810, ANIA_00834, ANIA_00847, ANIA_00871, ANIA_00910, ANIA_00949, ANIA_01076, ANIA_01161, ANIA_01382, ANIA_01442, ANIA_01455, ANIA_01525, ANIA_01526, ANIA_01531, ANIA_01593, ANIA_01653, ANIA_01683, ANIA_01771, ANIA_01783, ANIA_01933,
ANIA_01973, ANIA_02069, ANIA_02197, ANIA_02215, ANIA_02333, ANIA_02404, ANIA_02477, ANIA_02688, ANIA_02830, ANIA_03043, ANIA_03080, ANIA_03139, ANIA_03177, ANIA_03190, ANIA_03249, ANIA_03424, ANIA_03588, ANIA_03638, ANIA_03807, ANIA_03826, ANIA_03948, ANIA_04031, ANIA_04036, ANIA_04135, ANIA_04208,
ANIA_04287, ANIA_04373, ANIA_04406, ANIA_04441, ANIA_04508, ANIA_04589, ANIA_04663, ANIA_04726, ANIA_04728, ANIA_04747, ANIA_04836, ANIA_04864, ANIA_04884, ANIA_04966, ANIA_04992, ANIA_05000, ANIA_05127, ANIA_05152, ANIA_05194, ANIA_05195, ANIA_05347, ANIA_05404, ANIA_05585, ANIA_05624, ANIA_05684,
ANIA_05725, ANIA_05736, ANIA_05743, ANIA_05788, ANIA_05819, ANIA_05838, ANIA_05850, ANIA_05900, ANIA_05951, ANIA_06053, ANIA_06136, ANIA_06159, ANIA_06269, ANIA_06307, ANIA_06433, ANIA_06506, ANIA_06528, ANIA_06589, ANIA_06592, ANIA_06610, ANIA_06627, ANIA_06628, ANIA_06731, ANIA_06874, ANIA_06973,
ANIA_06986, ANIA_06992, ANIA_07165, ANIA_07302, ANIA_07336, ANIA_07338, ANIA_07425, ANIA_07426, ANIA_07571, ANIA_07650, ANIA_07673, ANIA_07715, ANIA_07926, ANIA_08324, ANIA_08488, ANIA_08896, ANIA_08907, ANIA_09063, ANIA_09214, ANIA_09275, ANIA_09435, ANIA_09460, ANIA_09529, ANIA_10118, ANIA_10247,
ANIA_10261, ANIA_10367, ANIA_10439, ANIA_10452, ANIA_10604, ANIA_10647, ANIA_10702, ANIA_10779, ANIA_10877, ANIA_10984, ANIA_11019, ANIA_11072, ANIA_11127, ANIA_11133, ANIA_11231, atg2, atg9, bipA, choA, chs7, cprA, dscA, erg24B, erg4, erg4A,
erg9, gem1, glfB, gmt1, gmt2, gpi10, gpi14, gpi16, gup1, hmg1, hrdA, hut1, las21, lcb2, mcd4, mdm12, mdm34, mdmB, npl4, pbn1, PIG-S, pigc, pre1, SCS3, sec23,
sec24, sec31, sfh5, smp3, sur2, svf1, tsc10, vma21, yop1
